CHiP MYC-19079543
Mus musculus, Enrichr library ESCAPE

Study: PMID:19079543
Set type: gene sets from embryonic stem cell studies: binding targets, perturbation responses, interactions and screen hits
Resource: http://www.maayanlab.net/ESCAPE/

Genes (1457):
Inhca, Rinl, Rnf215, Cct4, Pik3r2, Tk1, Tef, Rb1, Prss12, Zbtb8os, Ltbp4, Pomk, Has2, Tmem80, Abce1, Sdhd, LOC545007, Zfp36l1, Msto1, Vma22, Slc25a26, Slc35a4, Hells, Tbcc, Snrpg,
Nudt21, Supv3l1, Hadha, Mlh1, Hps3, Slc16a4, Tgif2, Fkbp11, Faap20, Rpl32, Ranbp1, Zfand6, Ehd1, Rpl12, Traf7, Ndst2, Bbs9, Ppp1r10, Neu2, Daxx, Best2, Qtrt2, Dhrs1, Cct6a, Mgmt,
Zdhhc3, Fkbp2, Gna14, Fbxl13, Rps10, Nfx1, Psme3, Umps, Nob1, Aars1, Klf5, Mrpl47, Nup88, Hnrnpk, Ppil2, Myd88, Styk1, Polr2m, Gnas, Dph5, Hyal1, Tbl3, Btg2, Gtf2e1, Cdc123,
Ranbp3, Tex36, Ddx39a, Zfp286, Trmt1, Lpin1, Krcc1, Dhrs13, Rpl7l1, Fxyd4, Ctdp1, Gtf3a, Rpl3, Lsm12, Foxred1, Sgpl1, Rgma, Ptpn1, Atp5f1e, Haus4, Rpl38, Jade1, Atp5mc1, Rubcnl, Ubqln2,
Rab30, Epha2, Mrpl52, Gsto1, Cep295, Taf1c, Gja1, AI847670, Rcc1, Defb25, Cic, Grtp1, Pam16, Rps15a, Cdv3, Opa1, Morf4l1, Gemin5, Or2r2, Prmt3, Ska3, Idua, Ran, Wdr75, Zwilch,
Nedd4, Caprin1, Rnaseh1, Nrp, Prmt2ip, Rad9a, Npm1, Ttc4, Nuf2, Ndufs2, Uba2, Tyms, STRA13, Garre1, Slc7a1, Tspan4, Fam91a1, Txnip, Ttc28, Nolc1, LOC434179, Ddx39b, Chrdl2, Slc26a8, Smarcc1,
Reps2, Mbtps1, Adipor2, Noxa1, Suz12, Vdac1, Mgme1, Tmem43, BC046331, 2410137M14Rik, Rpl11, Dnajc15, Maco1, Cks1b, Mrpl45, Sass6, Tomm6, Dbt, Creb3l2, Prpf3, Rpusd4, Rps16, D6Ertd474e, 2510002D24Rik, Bard1,
Jak1, Rps18, C2cd5, Pramel13, Rpl15, Rnf138, Mettl14, Rpl37, 40242, Arhgap22, Rundc3a, Pip5k1c, AA536717, Or51i1, Cct7, Arl4c, Dek, Tut1, Slc9a8, Fhip1b, Tbcd, Max, Slc28a3, Pou5f1, Cdc6,
Tm6sf1, Gnb5, Elp1, Kcmf1, Kpna1, Osgep, Ssbp1, Dzank1, Otud6b, Map1s, Sinhcaf, Chka, Snw1, Yif1b, B4galnt4, Mettl1, Gid8, Ndufa10, Pigv, Nacc2, Akap1, Tmed10, Ptp4a1, Smyd5, Dnajb9,
Lrrc2, Tcf3, Ccnt2, Rpl19, Wnk2, Zbtb8a, Dhcr24, Rpl9, Sf3b3, Hmgxb4, Iscu, Cd68, Taf12, Git1, Mix23, Wipi2, Atf1, Reno1, Mier2, Nop56, Nacc1, Pigl, Rps27a, Sfmbt2, Rpl13a,
Ets2, Klf9, Usp46, Agpat5, Hikeshi, Sptbn1, Srsf10, Sox2, Pla2g6, Sigmar1, Kcnip2, Rrp1b, Npc2, Zbtb37, Pum3, Adam23, Rnmt, Eif5a, Tuba1b, Dnah8, Slamf6, Tmem54, Rsl1d1, Pcdhga12, LOC627585,
Brix1, Bax, Zcchc14, Tdp1, Rpl6, Nmb, Hmga1, Capn12, Rps15, Gpn1, Plscr1, Pcyox1l, Sec14l1, Atg10, Tars2, Ipo13, Cant1, Mpdu1, Sptssa, Relt, Anapc11, Itgal, Cyth1, Actn1, Tmem69,
Tmem186, Ccdc124, Rps27l, Stt3a, BC056474, Eif4a1, Dars1, Zfp532, Acvr1c, Rps11, Tnfrsf22, Hnrnpa2b1, Asb17, Casp8ap2, Rhoa, BC035954, Hypk, Ptpru, Dctpp1, Ndrg3, Retreg3, Anp32e, Rpl4, Zfp788, Gar1,
Atp13a1, Mmaa, Hnrnpa1, Ing1, Prps1, Afg3l2, Slc25a36, Atf2, Orc5, 2410002F23Rik, Slc6a6, Gtse1, Pelp1, Cnbp, Stard13, Nsg1, Zcchc10, Ntng1, Surf1, Kmt5a, Champ1, Prag1, Eef1a1, 2610318N02Rik, Ostc,
Rpl24, Pim3, Vcp, Rps14, Dync2i2, Fitm1, Fgfbp3, Med17, Iars1, Wfs1, Slc25a51, Phf12, Rab8a, Spidr, Tmem86a, Cks2, Nfatc4, Armc12, Fau, Etf1, Mxd3, Fam120c, Mrps35, Rhbdd3, Rgs3,
Kat14, Hmgb2, Nfe2l2, Ccnf, Adrb2, Fxr1, Neil1, Ctsz, Zfp36l2, Csnk1a1, 1810009A15Rik, Hnrnpc, Dph1, Mycn, Rpl37a, Mrpl57, Golm2, Kdm5b, AI449441, Kpna2, Ivns1abp, Mrps18b, Eif4ebp2, Gstcd, Ralgapa2,
Prss48, Isg20l2, Trib3, Wdr4, Rpl27, Sh3rf2, Rpp25l, Tfdp1, Acap1, Rhof, Sall3, Slc35d1, Dph2, Fbxo31, Rpl36a, Rpl36al, Heatr1, Fignl1, Arhgap23, Sirt5, Ube2v2, Fgfr2, Plcxd1, Ndel1, Alyref, Trim71,
Cstpp1, Gemin4, Trim37, Galnt18, Msh6, P4hb, Ptges3, Rpl41, Purb, Cltc, Mtif2, Bop1, Fbl, Dhrs7b, Pola2, Cars1, Alad, Gnl3, Rps7, Gdf3, Pgap6, Xpo4, Srgn, Dhps, Tpt1,
Yars1, Rpl28, Gipc1, Rpl5, Arpc5l, Ptma, Cpsf2, Secisbp2, Eif5, Ybx1, BC027231, Sack1d, Zfp704, Psmd7, Cers4, Crkl, Bmerb1, Dhodh, Ccdc77, Zbed4, AU019823, Isy1, Tipin, Trmo, Myef2,
Tpi1, Mindy1, Cad, Ppia, Fgd2, Naa25, Parp2, Tlcd1, Prss23, Fgd1, Hspa8, Atp5f1b, Ficd, Agap3, Tspan7, Stip1, Tma16, Adora1, Ntn1, Sertad2, Farsa, Tmem268, Selenoh, Dcst1, Gnai3,
Cnpy2, Srsf2, Zfp706, Btf3l4, Foxn2, Msx3, Tsn, Tmem223, Pan2, Zbtb5, Nfxl1, Hnrnpdl, Zfp874b, Hspd1, LOC621818, Sun1, Pisd-ps3, Mdm2, Ogt, Pola1, Prss8, Hirip3, Mea1, Phf5a, Uba1,
Ccng1, Rps3, Nek2, Zfand2a, Eif4b, Mzt1, Adamts10, Lsm6, Osbpl1a, Trmt10a, Mtf2, Trnt1, Rpp40, Slc7a6os, N4bp2, Mapk1, Nutf2, Eif2ak1, Krt16, Efnb3, Mettl16, Fdps, Dusp12, Snhg11, Pxylp1,
Alpl, Mcf2l, Nop53, Wdr83, Ykt6, Wdr38, Phactr4, Atp5if1, Nat10, D830050J10Rik, Ptcd3, Spint1, Vcpkmt, Jpt2, Cdk4, Cdk7, Rpl18, Vac14, Or52e4, Nsf, Zfp367, Snx5, Rsl1, Nmral1, Sec24c,
Klhdc10, Rpl17, Rpl23, Abhd17b, Lgals2, BC003267, Akap10, Snrnp35, BC031781, Rrp15, A630052C17Rik, Itfg2, Cdyl, Zfat, H2ac25, Rpsa, C80913, Sbds, Rpl35, Prdx6, Wipf2, Mapk6, Tmem115, Matr3, Anapc13,
Dis3, Terf2, Gtpbp2, Guf1, Ino80, Dpp6, Cables1, Ctcf, Rpl35a, Gtsf1l, Tial1, Wee1, Rybp, 1810055G02Rik, Rad52, Aurka, Rack1, Csdc2, Cmss1, Uqcr11, Plxna2, Rpl39, Rps28, Smim15, Ddx19a,
Emg1, Pim1, Rps6ka2, Tgif1, Nrgn, Arhgap25, Xbp1, Prkag1, Nop10, Ewsr1, Ppih, Srek1, Gm4814, Golga7, Cgrrf1, Zfp523, Tasp1, Golga4, Mip, Plvap, Snu13, Mbd3, BC003993, Nme2, Pafah1b1,
Thumpd3, Kif18b, BC060632, Nhlh2, Fkbp8, B4galnt3, Slc3a2, Atp5mg, Actr3, Metap1d, Pip5kl1, Stx6, Map10, Slc30a5, Trim59, Akap8, Lifr, Pus3, Sumo2, Zfp449, Tmem132a, Zfp146, Ttc9c, Tefm, Tonsl,
Tmem60, Banp, Uvrag, Mphosph10, Dcaf8, Nars1, Eif3d, Rpl27a, Bco1, Cnot4, Rrm2b, Canx, Cpne5, Ubxn1, Polr3k, Dlc1, Rplp2, BC068171, Rbpms, Sgk2, Nme1, Hnrnpl, Got1, Rpl18a, Setd5,
Deaf1, Prss54, Trp53, Sgpp1, Odc1, Prdm4, Ube3a, Ddhd1, Prpf4, Sycn, Chordc1, Trib1, Rtn4ip1, Hspbp1, Pllp, Tnpo2, Prmt7, Zfp143, Srprb, Alkbh6, Nmt1, Trappc2b, Slc45a1, Rad51c, Ptdss1,
Apex1, Slitrk3, Zc3h8, Ocm, Rpl31, Ranbp17, Airim, Wdr12, Shmt1, Uggt1, Cacnb4, Dnttip1, Mdm4, Psat1, Krt42, Rab11fip4, Kcnn1, Alox12, Lmna, Adm2, Nucleolin, Hnrnpa3, Ces1e, B3gat2, Kdm1a,
Rpl36, Clpp, Gstt2, Cdk2ap1, Cdkl3, Dcun1d4, Tsku, Aen, Esco2, Zfp715, Mapk1ip1l, Cxxc5, Rpl21, Zfp593, Rps5, Agtrap, Phc1, Cradd, Nfat5, Chchd5, Fgfr1, Cbx7, Helb, Dnajb6, Apbb2,
Aifm3, Trmt61a, Sln, Clcn7, Il6st, Ppcdc, Cep85, Hes1, Il22ra1, Nsfl1c, Eno1, Arsa, Eif2ak3, Tsen2, Bysl, Trim28, AI316787, Acat2, Dpy30, Akt1s1, Rarg, Slbp, Hspa9, Rps23, Ccnd1,
Zcchc7, Serbp1, Ogfod3, Fem1c, Gmfb, Arhgdia, Brsk1, Rad1, Eif2b1, Glyctk, Nasp, Traf3ip2, Sarnp, Txnl4a, D16Ertd472e, Laptm4a, Eed, Stmn2, Emc4, Trappc13, Tbx19, LOC630579, Zbtb6, Rpl23a, Ercc3,
Txnl1, Rad9b, Psmb6, Or10al5, Banf1, Rps2, Noxo1, Elof1, Pemt, Pde4a, Pkm, Prrg2, Nhp2, Hspbap1, Hsp90aa1, Cdca7, Hexim1, Akap12, Slc19a2, BC017133, Rab4b, Plpbp, Atl3, Anapc1, Smarcad1,
St13, Nudt3, Gadd45gip1, Cnot9, Gtf2a1, H2aj, H4c8, Smc1b, Or7e170, Ptrh2, Timm21, Serpina6, Ubap2, Dgke, Igfbp2, Tyk2, Zfp444, Mtres1, Daam2, G3bp2, G3bp1, Rpl34, Hnrnpul1, Chid1, Slx1b, Thrap3,
Nfu1, Snx24, Armc2, Usp10, Cryge, Nopchap1, Tbrg1, Rangrf, Pdcd1lg2, Rps12, Zbtb21, Dnaja2, Ddx5, Nifk, Wdr24, Camk2b, Eral1, Hnrnpab, Kif2c, Lig4, Polr1c, Mthfd1l, Nxt1, Ccdc102a, Tomm20,
Cmtr1, Rtf2, Atp5mc3, Cavin3, AA408556, Sav1, Eif3e, Sos1, Rps19, Ltap1, Prkar1b, Ddx42, Eif4ebp1, Tespa1, Ldha, C030006K11Rik, Arx, Atxn3, Ube2m, Tmem97, Slc2a3, AI846148, Fbxo15, Ndufb10, Adcy5,
St6galnac2, Araf, Fbxw2, Kdm6b, Nop16, Tnfrsf8, Tmem11, Appl1, Riox1, Zbtb38, Hspa4, Cherp, Rpl8, Capn5, Actg1, Wdr3, Ccr4, Slc39a13, Upf1, Rdm1, Atf7, Scaf4, Nlrp3, Krt26, BC025462,
Anp32b, Podxl2, Bcas2, Brd2, Ubxn8, Trnau1ap, Fastkd5, Dedd2, Hadh, Kcnb1, Ccne1, Rbmxl1, Plg, Smarca5, Amfr, Or10a5, 4933421I07Rik, Dst, Chn2, Lgals3bp, Stag3, Gtf2ird2, Eif3h, Sh2b3, Jph2,
Txlna, Set, Tsr1, Bcl2, Ndufa5, Anapc15, Rsrc2, Rpf2, Stt3b, Mfrp, Fam110b, N4bp3, Rabggtb, Trir, Wdr77, Nop58, Fastkd2, Vps26c, LOC545963, Gnl3l, Smurf1, Krtap19-3, Ebna1bp2, H4c14, Snrpa,
Cipc, Zic5, Siah1a, Tfap4, Cop1, Ydjc, Ptbp1, Elmo2, C130021I20Rik, Timp2, Bod1, Slc29a1, Oxt, Paics, Ighmbp2, Tmx2, Hnrnpf, Xpo6, Mzb1, Ccnb1, Sh2d7, Rnd3, Adam9, Maz, Zfp28,
Blk, Erc1, Pcid2, Zmynd8, Hagh, Utp11, Rps13, Btbd19, Tbrg4, Trp73, Slc39a7, Angel2, Rbm3, Zfp655, Tcp1, Get3, Ccr6, AU021034, Smndc1, Klk1, Tubb5, Parp1, Zfyve1, Nek8, Psmg2,
Hunk, Smpdl3b, Ece2, Socs5, Chtop, Zfp639, Lmnb2, Ephb4, Chrnb1, Patz1, Tbl1x, Mybbp1a, Mrpl50, Tmem79, Fpgs, Psmd14, Fcf1, Sgms1, Rnps1, Rps17, Gmeb2, Dgcr8, Rplp1, Rps3a1, Slc12a8,
Rusc2, Rasa2, Polr2d, Nol11, Kctd9, A230056P14Rik, Zfp36, Morc1, Ankrd6, Srgap3, Zscan10, Slc38a2, Mcm7, Zkscan5, Ccdc25, Eif4a3, Atp6v0a4, Ahi1, Tsr2, Tnfsf11, Cdc26, Fem1b, Mat2a, Rest, Agrp,
A630023P12Rik, Pcnt, Ferry3, MGC68323, Rln3, Rpl14, Rbmx, Hook2, Dmrtc1a, Pold2, Lefty2, Ptprf, Srfbp1, Mtdh, Syncrip, Magt1, Kif20a, Polr1b, Rpa2, Atp5f1c, Gtf3c6, Zfpl1, Kbtbd2, BC027344, Aimp2, Rcc2,
Morf4l2, Asxl2, Ldlr, Dhx15, Zkscan17, Zfp623, Atp6v1e1, Rps9, Brwd1, Rpl30, Rtca, BC057627, Clptm1l, Epn1, Zfp553, Copg1, Srrt, Angptl4, Slc25a11, Ly6h, Niban1, Kctd13, Coq8a, Ankrd17, Plpp2,
Or4b12, Tsc22d3, Grwd1, Gart, Cstf3, Polg2, Postn, Cdca8, Ypel5, Uchl5, Sugt1, Tars1, Nrf1, Rrm1, Luc7l3, Plp2, Acbd4, Fxyd6, Rpl29, Ddx17, Eef1e1, Mif, D17H6S56E-5, Pdzd4, Rbsn,
Sema4f, Oser1, Cep57, Eif1a, Mrps27, Slc16a3, Skic8, Sf3a2, Srsf6, Wfdc16, Dnaja1, Fsaf1, Dhx36, Rnpep, Ppp2r3c, Lynx1, Tuba1c, Ripk1, Birc5, Birc2, Plekhg3, Atp6ap1, Il17rd, Gtpbp10, Ranbp3l,
Nup54, Rhpn1, Ssbp4, AI462438, Atad3a, Dnmt1, BC060267, Rpl26, Cops7a, Fam98c, Ubc, Actb, Srrm2, TPTE2, Ftsj3, Drc3, Bfsp1, BC031853, Poglut3, Fam32a, Mgrn1, Arl5b, Dnaaf9, Eef1g, Srrm1,
Rps24, Crebrf, Klhdc4, Timm17a, Noc3l, Ldb1, Bcl7b, Ehmt2, Cct8, BC052328, Pofut2, Ppp6r3, Khdc4, Mettl17, Tbc1d10b, Wif1, B3gnt7, Cdk12, Timm8a1, Tsacc, Rps29, Tmed2, Rbmxl2, Mlph, 6430706D22Rik,
Cnot8, Ifrd1, Ndufa7, Srsf3, Lyrm7, Rassf3, Kndc1, Pdcd7, Shc4, Gas2, Ndc80, Mrpl48, Uba52, Atp5f1a, Kcnk5, Kansl2, Usp14, Ina, Dync1li1, Rps6, Mllt10, Zc3hc1, Acin1, Atp6v0d1, Ddx21,
Fnbp4, Txnrd1, Bag4, Rpl22, Mterf2, Eef1b2, Zcchc8, Hdgf, Dido1, Polr1e, Dnlz, Igf2bp1, Ier2, Zmat3, Pccb, Ucp2, Taf1d, AI450540, Rps4x, Cct5, Rps25, 4921536K21Rik, Gpx1, Myo1g, Rps8,
Abcb8, Ddx59, Nup85, Fut4, Rpl10, Ears2, Dicer1, Klf7, Tmem209, Hmmr, Cfap69, 4930550C14Rik, Ncaph2, Cnot10, Grpel1, Plcd3, G6pd2, Napg, Stat3, Enc1, Lrrc72, Ddx20, Syt6, St8sia1, Timm50,
Sec24a, Lrriq4, Exosc8, Ca5b, Nme4, Rps21, Sod1, Calu, Hmgb4, Ralbp1, Arhgef3, Zmym1, Slc5a11, Atp5mc2, Macroh2a2, Cacybp, Ca14, Snrnp27, Zfp459, Ccdc9, Mrps5, Nop2, Zfp207, Rps27, Naca,
Sys1, Mras, Arhgap11a, Abcc4, Mcm9, Tent5b, Arsk, Ubl3, Luc7l, Zfp566, Cox7a2l, Prkdc, Dnmt3l, Drosha, Pcdh10, D1Pas1, Snx11, Tm7sf3, Tmed1, Rps26, Osbp2, Pcyt2, Polr1a, Jmjd8, Irak1bp1,
Ppm1a, Etv5, Per1, Vps33b, Poglut1, Qrich2, Pcbp1, Eef2, Arglu1, Zscan20, Ooep, Adam12, Brca2, Tbk1, LOC14433, Zbtb7b, Icam1, Rtn3, Cdk6, Rfx7, Bpnt1, H3f3a, Slc25a42, Slc20a2, Endou,
Esrp2, Slc30a6, B3gnt2, Tmem234, Hyou1, Kyat1, Trp53inp1, Lpcat1, Pxt1, Fbxl3, Grcc10, Helz, Pigw, Pcna, Cox6c, Chtf8, Trmt9b, Haus8, Mre11a, AW209491, Apobec2, Kat8, Mcmbp, Nubp2, BC048644,
Coq7, Slc32a1, Thy1, Rpl7, Hk2, Rpl7a, Krtap26-1, Incenp, Icam4, Pltp, Slc25a39, Rnf114, Epop, Mbtps2, Acly, 0610025P10RIK, Calm2, Cers6, Mybl2, Uckl1, Tmem198b, Srm, Adpgk, Mllt6, Mapkapk3,
Smim48, A230083G16Rik, Prmt1, Ttc5
